Organism: Homo sapiens
Source: Enrichr library ARCHS4 TFs Coexp
Set type: genes whose expression correlates most with the named gene across public RNA-seq samples
Resource: http://amp.pharm.mssm.edu/archs4

Genes (299):
CTD-2623N2.3, MARCHF10, HSFY2, TXNDC2, RP11-798K23.3, STPG3, RNF151, ZSWIM9, FSCB, SLC35G6, FNDC8, MFSD12, HSPE1P10, FAM186A, AL121578.7, CTB-134H23.2, TMEM191A, AC130709.1, CCDC54, OR7E101P, CCDC185, TEX38, RP11-404K5.2, CCDC187, CLK2P1,
PPP1R2C, TGM7, SPATA31D3, AXDND1, AC004987.9, GARIN6, CCDC188, CH507-42P11.2, U51561.1, DUSP21, ANTXRL, CFAP144P1, RP11-100G15.12, TBC1D3G, SPANXN2, GTF2IP13, GOLGA6L5P, RP11-114H24.2, TMCO5A, AKAP4, ACTL7B, RP11-727F15.14, TRMT5, VN1R32P, PRM3,
TRIM17, EVX1, TEKT5, CCDC63, C21orf140, R3HDM2P2, GARIN1B, RP5-860F19.8, PRM1, LINC01347, ZDHHC19, PRSS58, RPL5P24, ZNF513, TBC1D3B, SPDYE10, TBC1D29P, SOX30, RP11-578F21.4, HSPA1L, GOLGA6D, RP11-613H2.1, CPAP, GOLGA6B, SPATA32,
RP11-104H15.12, GOLGA2P9, SMCP, C20orf173, MYH7B, TSKS, PRSS37, TBATA, RP13-254B10.1, PROCA1, MROH7, GOLGA6L17P, RP11-299L17.1, SPPL2C, RP11-745A24.2, ACKR5, PCSK4, GOLGA8F, GOLGA8K, PRR30, LOXHD1, C20orf141, RP11-69H7.2, RP4-791K14.2, FAM187B,
RP11-159H3.1, GOLGA2P6, GOLGA8G, MEIOC, C16orf78, SPATA31C1, OXCT2P1, RTP5, SPATA31C2, CIMAP1D, LIG3, GOLGA6L3P, CTD-2576F9.1, LMNTD2, SPATA31E1, RP11-91K8.4, RP11-294C11.11, HLA-F, ETNK2, RP11-234N17.1, CABS1, LRRC37A3, RP11-403F21.4, CRACR2A, LRRC74A,
RNASEH1P2, TBC1D3P1, CABYR, ELOA2, TMEM191C, MS4A14, ODF1, GOLGA6L7, RP11-124L9.2, NBPF17P, DRICH1, GARIN5B, SPATA31A1, RPL23AP18, H1-9P, TPPP2, ACTRT2, HOMER2P2, SPATA31D5P, TNP1, GTF2IP12, BPIFA3, GIGYF2, RP11-1379J22.7, RP11-823P9.3,
RP11-974F13.5, GARIN1A, SPATA31A5, C10orf62, RP11-566K19.5, SEPTIN4, ZMYND15, GOLGA6L22, TSPAN16, SLC6A10P, RGS22, EVX2, TEX56P, DNAJC4, FAM153A, BOD1L2, RP11-98J23.1, GOLGA6L6, UBE2U, CALR3, PGK2, GOLGA8T, C16orf82, FAM90A1, UBQLNL,
RP11-726G1.1, SPATA31D4, RP11-24M17.5, NSUN4, HSFY1, TSSK6, SPATC1, CBY2, CST13P, SUMO1P1, AKNAD1, GARIN4, PCDHGA5, CTAGE1, RP11-160C18.2, SOFU1, CCDC136, USP6, LELP1, TCP11, DNAJB8, CRISP2, TBC1D28, RP11-366I13.3, PRM2,
GTSF1L, RP11-526D8.7, SPEM2, SPACA4, HOMER2P1, GTF2IP20, RPL5P10, AKAP3, RP11-266L9.3, TBC1D3, TTLL8, RP11-486O13.5, RNF148, TEX55, FAM238B, SPEM1, FUNDC2P2, C2orf78, ISG20L2, C10orf120, RP11-346D6.4, TMCO5B, ACSBG2, CHRNB3, SPATA31D1,
SPATA31F2P, LRTM3, NPIPB4, GOLGA6L2, TSSK2, TNP2, TSSK1B, SLFNL1, SPATA3, TPD52L3, MTPAP, CAPZA3, RP11-384K6.6, ANKRD30BP3, RAD21L1, RP11-457D20.2, RNF216P1, CYP11B1, GARIN3, POLR1HASP, CTA-246H3.8, KIF2B, FAM153B, RP11-848G14.5, SMKR1,
RP11-1023L17.2, IQCF4P, GARIN2, RP11-360D2.1, FBXO39, RGPD3, NPIPB6, LRRC37A11P, GOLGA8O, TEX44, RP11-483E23.2, RP11-527L4.9, AC000095.12, SPATA31F1, MEX3B, TBC1D3P2, RP11-291L22.9, ANKRD53, SPZ1, C3orf22, MROH5, RP11-249L12.1, C11orf42, TBC1D26, AGAP13P,
CCDC196, AC005077.14, ACTL7A, RNF133, CTD-2008P7.6, EIF4BP8, PLCZ1, SRRM5, RP11-632K20.6, OR2H1, UBQLN3, TRIM42, SPATA31A3, ADAM6, RP11-244K5.6, AC009967.3, H1-7, GOLGA6L10, RP11-402G3.5, GOLGA6C, LPIN1, TMEM191B, RPS6KA5, UBL4B

Gene list: ZC3H10 human tf ARCHS4 coexpression
